Set: Aortic Coarctation
Species: Homo sapiens
Database: Harmonizome dataset DisGeNET Gene-Disease Associations
Link: https://www.disgenet.org/browser/0/1/0/C0003492
Set type: disease
Association: gene-disease associations curated from genetic association studies
Measurement: genetic association by data aggregation from genome-wide association and other genetic association studies

Genes (85):
- AGT (angiotensinogen)
- DYNC2LI1 (dynein cytoplasmic 2 light intermediate chain 1)
- NOTCH1 (notch receptor 1)
- GLI3 (GLI family zinc finger 3)
- TRRAP (transformation/transcription domain associated protein)
- CHD7 (chromodomain helicase DNA binding protein 7)
- NKX2-6 (NK2 homeobox 6)
- NKX2-5 (NK2 homeobox 5)
- DHCR7 (7-dehydrocholesterol reductase)
- IL13 (interleukin 13)
- TRPM2 (transient receptor potential cation channel subfamily M member 2)
- LGALS3 (galectin 3)
- ARSD (arylsulfatase D)
- TRAF7 (TNF receptor associated factor 7)
- WT1 (WT1 transcription factor)
- GATA4 (GATA binding protein 4)
- BRAF (B-Raf proto-oncogene, serine/threonine kinase)
- MEIS2 (Meis homeobox 2)
- PPP1CB (protein phosphatase 1 catalytic subunit beta)
- PTPN11 (protein tyrosine phosphatase non-receptor type 11)
- GATA6 (GATA binding protein 6)
- UBE3B (ubiquitin protein ligase E3B)
- RAP1A (RAP1A, member of RAS oncogene family)
- PTH1R (parathyroid hormone 1 receptor)
- RAP1B (RAP1B, member of RAS oncogene family)
- MMP14 (matrix metallopeptidase 14)
- EDN1 (endothelin 1)
- BUB1B (BUB1 mitotic checkpoint serine/threonine kinase B)
- BUB3 (BUB3 mitotic checkpoint protein)
- KMT2D (lysine methyltransferase 2D)
- NPTXR (neuronal pentraxin receptor)
- PUF60 (poly(U) binding splicing factor 60)
- DSG4 (desmoglein 4)
- ACE (angiotensin I converting enzyme)
- CRELD1 (CRELD disulfide isomerase 1)
- NRAS (NRAS proto-oncogene, GTPase)
- AGTR1 (angiotensin II receptor type 1)
- MKS1 (MKS transition zone complex subunit 1)
- FOXC1 (forkhead box C1)
- ZNF148 (zinc finger protein 148)
- KRAS (KRas proto-oncogene, GTPase)
- SMAD6 (SMAD family member 6)
- MATR3 (matrin 3)
- UBL5 (ubiquitin like 5)
- TGDS (TDP-glucose 4,6-dehydratase)
- ACE2 (angiotensin converting enzyme 2)
- SPECC1L (sperm antigen with calponin homology and coiled-coil domains 1 like)
- MCTP2 (multiple C2 and transmembrane domain containing 2)
- MYH6 (myosin heavy chain 6)
- BUB1 (BUB1 mitotic checkpoint serine/threonine kinase)
- PRKCA (protein kinase C alpha)
- LZTR1 (leucine zipper like post translational regulator 1)
- TBX1 (T-box transcription factor 1)
- AMER1 (APC membrane recruitment protein 1)
- CEP57 (centrosomal protein 57)
- PRKCB (protein kinase C beta)
- GJA5 (gap junction protein alpha 5)
- RPS19 (ribosomal protein S19)
- FGFR1 (fibroblast growth factor receptor 1)
- JAG1 (jagged canonical Notch ligand 1)
- MED12 (mediator complex subunit 12)
- GDF1 (growth differentiation factor 1)
- CAD (carbamoyl-phosphate synthetase 2, aspartate transcarbamylase, and dihydroorotase)
- TRIP13 (thyroid hormone receptor interactor 13)
- HRAS (HRas proto-oncogene, GTPase)
- TBL1Y (transducin beta like 1 Y-linked)
- NR2F2 (nuclear receptor subfamily 2 group F member 2)
- MMP2 (matrix metallopeptidase 2)
- SOS2 (SOS Ras/Rho guanine nucleotide exchange factor 2)
- PAH (phenylalanine hydroxylase)
- KDM6A (lysine demethylase 6A)
- PRRT2 (proline rich transmembrane protein 2)
- FLI1 (Fli-1 proto-oncogene, ETS transcription factor)
- TALDO1 (transaldolase 1)
- MAS1 (MAS1 proto-oncogene, G protein-coupled receptor)
- WDPCP (WD repeat containing planar cell polarity effector)
- GATA5 (GATA binding protein 5)
- SRY (sex determining region Y)
- EHMT1 (euchromatic histone lysine methyltransferase 1)
- MAP2K1 (mitogen-activated protein kinase kinase 1)
- SMAD4 (SMAD family member 4)
- TBX5 (T-box transcription factor 5)
- ARID1A (AT-rich interaction domain 1A)
- STRA6 (signaling receptor and transporter of retinol STRA6)
- GJA8 (gap junction protein alpha 8)
